Organism: Rattus norvegicus
Source: Alliance of Genome Resources disease annotations
Evidence codes: IEA electronic annotation

Associated genes (2):
- Phf8 (PHD finger protein 8): implicated via orthology, IEA based on PHF8 (Hsa), Phf8 (Mmu)
- Phf8l (PHD finger protein 8 like): implicated via orthology, IEA based on PHF8 (Hsa)

Disease: syndromic X-linked intellectual disability Siderius type
A syndromic X-linked intellectual disability characterized by mild to moderate intellectual disability, long face and a broad nasal tip with in some cases cleft lip/palate, preaxial polydactyly and cryptorchidism that has material basis in mutation in the PHF8 gene on chromosome Xp11.22.
Identifier: DOID:0060812
Synonyms: MRXSSD; PHF8-related condition; Siderius Hamel syndrome; Siderius X-linked mental retardation syndrome; syndromic X-linked intellectual developmental disorder, Siderius type; syndromic X-linked mental retardation, Siderius type
Parent terms: is a syndromic X-linked intellectual disability; is a X-linked recessive disease; is a syndrome
